Gene set: PMC3117129-mp2010119x6.xls-CRS Hpc-Unnamed 5 TWIST1
Species: Homo sapiens
Database: Enrichr library Rummagene transcription factors
Study: PMC3117129
Set type: gene sets mined from supplementary tables of open-access papers
Resource: https://rummagene.com/

Genes (116):
CYP11B1 RAPSN DNAJB11 COL1A2 HBB ADGRL4 KLHL2 S100A9 LYL1 EPB41L2 TIE1 CST6 PLAT GAPDH GLB1 CORO6 PEX11G OR2T33 NOTUM ASAP1 TNFAIP8 IGFBP2 PLA2G2A COL1A1 MTHFD2
DCAF10 TECTA SHANK2 BTD EPN3 DCAF12L2 P2RX4 FTL LYZL4 PHLDA2 EGFL7 CD93 ADRB1 ABCC12 PRG3 SZRD1 MAP9 KCNJ11 TIPE3 FAM117A MCM3 STMN1 CHIT1 GPR83 VWA1
PPIL6 SH3TC2 TP53 IGF2 SH3RF3 GLRX CAMK2A CHI3L1 CCL5 ABCA12 TBX6 ALOX15 ANG SERPINB6 FAM78A ARHGAP25 IMMP2L LKAAEAR1 EPCAM TOPAZ1 HBD DCAF12L1 MYO9B SMUG1 ITLN2
SARS2 BCO2 OR2AG2 LAMP5 CYP11B2 SLC15A1 DYNLT5 DBX2 ZEB1 HBA2 SLC16A1 GABRB1 BICRAL OR2T12 LSR NPY TEC OR2AG1 IFI35 LOX IRF6 SHF OR4C45 BOC ITLN1
SATB2 PRSS22 PLXND1 TDG MMP14 ADIPOR1 CLU ODAD4 SWSAP1 PCDHB15 OLFM3 HBA1 OR2T8 LSM11 TCF7L1 ADCY8
